Signature: Stomach_Lee04_37genes
Species: Homo sapiens
Database: GeneSigDB
Description: Table 1a. Functional Classification of Genes with Altered Expression in Response to TSA A. TSA up regulation; Trichostatin A (TSA); a) Expression level indicates the natural logarithm of the Cy5/Cy3 ratio of the expression value.
Tissue: Stomach
Study organism: Human
Platform: Custom cDNA Array
Source paper: PMID 15467184, Table1a1

Genes (37):
PHLDA1, HIF1AN, PLAU, PDK1, RASA1, NCAPD2, UQCRB, CCND2, CDKN1A, KLK5, SYNE2, SCAND1, NOTCH3, ELOC, SIPA1L1, CEACAM5, DEFA5, NUDT3, GMFG, EFEMP1, METTL3, MKNK1, DNAJB12, PNKP, EIF5A,
BLZF1, LZTR1, TLE2, IFT122, SST, OASL, KLK6, SGCB, ARHGAP4, IFI27, GATA3, RALBP1
